HMG box domain binding
Homo sapiens, Harmonizome dataset GO Molecular Function Annotations 2025

Interacting selectively and non-covalently with an HMG box domain, a protein domain that consists of three helices in an irregular array. HMG-box domains are found in one or more copies in HMG-box proteins, which form a large, diverse family involved in the regulation of DNA-dependent processes such as transcription, replication, and strand repair, all of which require the bending and unwinding of chromatin. (Gene Ontology, GO_0071837)

Link: http://amigo.geneontology.org/amigo/term/GO:0071837
Set type: molecular function
Association: gene-molecular function associations from curated gene annotations
Measurement: association by literature curation

Genes (1):
- GATA3 (GATA binding protein 3)
